L-dopa decarboxylase activity
Bos taurus, Gene Ontology annotations

Catalysis of the reaction: L-dopa + H+ = CO2 + dopamine.

Identifier: GO:0036468
Synonyms: 4-dihydroxyl-L-phenylalanine decarboxylase activity; DDC activity
Parent terms: is a aromatic-L-amino-acid decarboxylase activity
Aspect: molecular function
Evidence codes: IEA electronic annotation; ISS sequence or structural similarity

Genes annotated directly (1):
- DDC (dopa decarboxylase): enables, ISS; IEA
